PTPN6
Homo sapiens, Harmonizome dataset MSigDB Cancer Gene Co-expression Modules

protein tyrosine phosphatase, non-receptor type 6. The protein encoded by this gene is a member of the protein tyrosine phosphatase (PTP) family. PTPs are known to be signaling molecules that regulate a variety of cellular processes including cell growth, differentiation, mitotic cycle, and oncogenic transformation. N-terminal part of this PTP contains two tandem Src homolog (SH2) domains, which act as protein phospho-tyrosine binding domains, and mediate the interaction of this PTP with its substrates. This PTP is expressed primarily in hematopoietic cells, and functions as an important regulator of multiple signaling pathways in hematopoietic cells. This PTP has been shown to interact with, and dephosphorylate a wide spectrum of phospho-proteins involved in hematopoietic cell signaling. Multiple alternatively spliced variants of this gene, which encode distinct isoforms, have been reported. [provided by RefSeq, Jul 2008] (NCBI Entrez Gene Database, 5777)

Link: http://www.broadinstitute.org/gsea/msigdb/cards/GNF2_PTPN6
Set type: co-expressed gene
Association: gene-gene associations by co-expression of genes across collections of microarray samples
Measurement: gene expression by microarray or RNA-seq

Genes (47):
- ACAP2 (ArfGAP with coiled-coil, ankyrin repeat and PH domains 2)
- ANXA11 (annexin A11)
- ARHGAP25 (Rho GTPase activating protein 25)
- ARHGDIB (Rho GDP dissociation inhibitor beta)
- ARPC3 (actin related protein 2/3 complex subunit 3)
- B2M (beta-2-microglobulin)
- CD48 (CD48 molecule)
- CD53 (CD53 molecule)
- CORO1A (coronin 1A)
- CORO7 (coronin 7)
- CRLF3 (cytokine receptor like factor 3)
- CYBC1 (cytochrome b-245 chaperone 1)
- CYRIB (CYFIP related Rac1 interactor B)
- DPEP2 (dipeptidase 2)
- EMP3 (epithelial membrane protein 3 (MAM blood group))
- EVI2B (ecotropic viral integration site 2B)
- FMNL1 (formin like 1)
- FXYD5 (FXYD domain containing ion transport regulator 5)
- GIT2 (GIT ArfGAP 2)
- GMIP (GEM interacting protein)
- GPSM3 (G protein signaling modulator 3)
- GRK6 (G protein-coupled receptor kinase 6)
- HCLS1 (hematopoietic cell-specific Lyn substrate 1)
- HLA-A (major histocompatibility complex, class I, A)
- HLA-B (major histocompatibility complex, class I, B)
- HLA-C (major histocompatibility complex, class I, C)
- HLA-E (major histocompatibility complex, class I, E)
- HLA-F (major histocompatibility complex, class I, F)
- HLA-G (major histocompatibility complex, class I, G)
- ICAM3 (intercellular adhesion molecule 3)
- LAPTM5 (lysosomal protein transmembrane 5)
- LIMD2 (LIM domain containing 2)
- LRCH4 (leucine rich repeats and calponin homology domain containing 4)
- LRRFIP1 (LRR binding FLII interacting protein 1)
- LSP1 (lymphocyte specific protein 1)
- LYN (LYN proto-oncogene, Src family tyrosine kinase)
- PTPN6 (protein tyrosine phosphatase non-receptor type 6)
- PTPRC (protein tyrosine phosphatase receptor type C)
- RAC2 (Rac family small GTPase 2)
- RIPOR2 (RHO family interacting cell polarization regulator 2)
- SELL (selectin L)
- SIPA1 (signal-induced proliferation-associated 1)
- SP110 (SP110 nuclear body protein)
- STAT6 (signal transducer and activator of transcription 6)
- TAPBP (TAP binding protein)
- TXNIP (thioredoxin interacting protein)
- WAS (WASP actin nucleation promoting factor)
